Organism: Escherichia coli K-12
Source: Gene Ontology annotations
Aspect: cellular component
Evidence codes: IBA biological aspect of ancestor; IDA direct assay; IEA electronic annotation; IGI genetic interaction; IPI physical interaction

Genes annotated directly (4):
- nrdA: part of, IDA PMID:13973714; IPI PMID:9395490; IBA; IEA
- nrdB: part of, IDA PMID:13973714; IPI PMID:9395490
- nrdE: part of, IGI with nrdA, nrdB PMID:7809142; IBA; IEA
- nrdF: part of, IGI with nrdA, nrdB PMID:7809142; IEA

GO term: ribonucleoside-diphosphate reductase complex
An enzyme complex composed of 2-4 or more subunits, which usually contains nonheme iron and requires ATP for catalysis. Catalyzes the formation of 2'-deoxyribonucleoside diphosphate from ribonucleoside diphosphate, using either thioredoxin disulfide or glutaredoxin disulfide as an acceptor.
Identifier: GO:0005971
Synonyms: ribonucleotide reductase complex; RNR complex
Parent terms: is a oxidoreductase complex; part of cytosol
